microRNA set: GTPase inhibitor activity (GO:0005095)
Species: Mus musculus
Database: miEAA, GO Annotations indirect mature

microRNAs (10):
- mmu-let-7b-5p
- mmu-miR-15a-5p
- mmu-miR-19b-3p
- mmu-miR-26a-5p
- mmu-miR-297a-5p
- mmu-miR-324-3p
- mmu-miR-340-5p
- mmu-miR-541-5p
- mmu-miR-758-3p
- mmu-miR-9-5p
